intracellular signal transduction
Arabidopsis thaliana, Gene Ontology annotations

The process in which a signal is passed on to downstream components within the cell, which become activated themselves to further propagate the signal and finally trigger a change in the function or state of the cell.

Identifier: GO:0035556
Parent terms: is a signal transduction
Child terms with annotated genes: cell cycle checkpoint signaling (40); phosphorelay signal transduction system (125); ER-nucleus signaling pathway (2); osmosensory signaling pathway (8); chloroplast-nucleus signaling pathway (10); intracellular receptor signaling pathway (26); endoplasmic reticulum unfolded protein response (38); TOR signaling (7); mitochondria-nucleus signaling pathway (12); signal transduction in response to DNA damage (17); phosphatidylinositol-mediated signaling (14); intracellular signaling cassette (151)
Aspect: biological process
Further genes annotated only to more specific terms: 398
Evidence codes: IBA biological aspect of ancestor; IC inferred by curator; IDA direct assay; IEA electronic annotation; IMP mutant phenotype; TAS traceable author statement

Genes annotated directly (24):
- AT1G06700 (Protein kinase superfamily protein): involved in, IDA PMID:35388459
- AT1G48210 (Protein kinase superfamily protein): involved in, IDA PMID:35388459; IEA
- AT2G23950 (Leucine-rich repeat protein kinase family protein): involved in, IMP PMID:29789310; IDA PMID:34651321
- AT2G41970 (Protein kinase superfamily protein): involved in, IDA PMID:35388459
- AT3G17410 (Protein kinase superfamily protein): involved in, IDA PMID:35388459; IEA
- AT3G59350 (Protein kinase superfamily protein): involved in, IDA PMID:35388459
- AT3G62220 (Protein kinase superfamily protein): involved in, IDA PMID:35388459; IEA
- BAM1: involved in, IDA PMID:34651321
- CERK1 (chitin elicitor receptor kinase 1): acts upstream of or within, IDA PMID:18042724
- CLV1 (Leucine-rich receptor-like protein kinase family protein): involved in, IDA PMID:34651321
- IBR5 (indole-3-butyric acid response 5): acts upstream of or within, IC PMID:19000167
- IQD5 (IQ-domain 5): involved in, IMP PMID:30407556; IBA
- MKP2 (MAPK phosphatase 2): acts upstream of or within, IC PMID:17586809
- MPK12 (mitogen-activated protein kinase 12): acts upstream of or within, IC PMID:19000167 | involved in, IBA
- MTM1: involved in, IMP PMID:22324391
- MTM2 (Myotubularin-like phosphatases II superfamily): involved in, IMP PMID:22324391
- NIK1 (NSP-interacting kinase 1): involved in, IMP PMID:19112492; IMP PMID:29789310
- NIK2 (NSP-interacting kinase 2): involved in, IMP PMID:29789310
- NIK3 (NSP-interacting kinase 3): involved in, IDA PMID:34651321
- PTI1-4 (Protein kinase superfamily protein): involved in, IMP PMID:35388459; IEA
- PTP1 (protein tyrosine phosphatase 1): acts upstream of or within, TAS PMID:9596642
- SAC52 (Ribosomal protein L16p/L10e family protein): involved in, IMP PMID:19112492
- SARK (Leucine-rich repeat protein kinase family protein): involved in, IMP PMID:29789310
- SIK1 (Protein kinase superfamily protein): involved in, IDA PMID:30212650; IBA

Genes annotated directly: involved in, IBA (114):
AT1G03920, AT1G30640, AT1G45160, AT1G48490, AT1G49580, AT2G19400, AT2G30105, AT3G10540, AT3G15220, AT3G15410, AT3G17850, AT3G19100, AT3G23310, AT3G49370, AT3G56760, AT4G19110, AT5G09890, AT5G24430, AT5G55560, ATMAP4K ALPHA1, ATMPK13, ATMPK8, CDPK1, CDPK19, CDPK2,
CDPK6, CDPK9, CPK1, CPK13, CPK14, CPK15, CPK16, CPK17, CPK18, CPK19, CPK2, CPK20, CPK21, CPK22, CPK23, CPK24, CPK25, CPK26, CPK27, CPK28, CPK29, CPK30, CPK31, CPK32, CPK33,
CPK34, CPK4, CPK5, CPK6, CPK7, CPK9, CRK, CRK1, CRK3, DGK1, DGK2, DGK3, DGK4, DGK5, DGK6, DGK7, GRIK1, GRIK2, Haspin, I-2, IRE, MHK, MPK1, MPK10, MPK11,
MPK14, MPK15, MPK16, MPK17, MPK18, MPK19, MPK2, MPK20, MPK3, MPK4, MPK5, MPK6, MPK7, MPK9, PDK1, PEPKR1, PEPKR2, PIRL1, PIRL2, PIRL3, PIRL4, PIRL5, PIRL6, PIRL7, PIRL8,
PIRL9, PPCK1, PPCK2, TSL, WNK1, WNK10, WNK2, WNK3, WNK4, WNK5, WNK6, WNK7, WNK8, WNK9

Genes annotated directly: involved in, IEA (13):
- PLC1 (phospholipase C1)
- PLC9 (phosphatidylinositol-speciwc phospholipase C9)
- PLC2 (phospholipase C 2)
- PLC5 (phosphatidylinositol-speciwc phospholipase C5)
- PLC8 (phosphatidylinositol-speciwc phospholipase C8)
- PLC4 (phosphatidylinositol-speciwc phospholipase C4)
- PLDP2 (phospholipase D P2)
- PLDP1 (phospholipase D P1)
- AT3G11920 (glutaredoxin-like protein)
- AT1G48220 (Protein kinase superfamily protein)
- AT3G55940 (Phosphoinositide-specific phospholipase C family protein)
- AT4G08550 (electron carrier/ protein disulfide oxidoreductase)
- AT2G40116 (Phosphoinositide-specific phospholipase C family protein)
